Gene list: Large Intestine-b Cell
Species: Homo sapiens
Database: Enrichr library Tabula Sapiens
Set type: marker genes of a cell type
Resource: https://tabula-sapiens-portal.ds.czbiohub.org/

Genes (100):
HLA-DRA FTH1 RPS23 RPS18 RPL34 RPL32 MT-CO1 TXNIP PTMA RPS29 MT-CO3 RPL39 TPT1 RPL36 RPL18 RPL27 RPL15 TSC22D3 RPL11 RPL7A RPS15A RPS25 RPLP2 RPSA RPS7
RPS3A RPL14 RPLP0 MT-ATP6 RPS19 BTG1 RPL7 RPS24 RPL21 RPLP1 MT-ND3 MT-ND1 RPS28 RPL35A RPL28 RPL31 RPS15 MT-ND4 RPL8 EIF1 RPL35 CD74 EZR RPL37 RPS5
VIM RPL41 RPS21 FAU RPS3 RPL26 FTL RPL37A RPL27A EEF1B2 RPS27A RPL19 RPL13A RPS6 RPS11 HLA-A HLA-B EMP3 NACA JUND RPL5 RPL3 RPL6 RPS2 RPS20
RPL23A RPL18A EEF1A1 TMSB10 RACK1 B2M RPS13 RPS27 TMSB4X MT-CO2 RPS16 MT-CYB RPL9 RPL38 MT-ND2 RPS8 RPS4X RPL29 RPL12 RPL30 RPL10A RPS9 RPS14 RPS10 UBA52
